microRNA set: PRKCI
Species: Homo sapiens
Database: miEAA, miRTarBase mature

microRNAs (4):
- hsa-miR-155-5p
- hsa-miR-3613-3p
- hsa-miR-505-5p
- hsa-miR-93-5p
